# TG(14:0/14:1(9Z)/20:3n6)

Organism: Homo sapiens
Source: Harmonizome dataset HMDB Metabolites of Enzymes
Set type: metabolite
Association: protein-metabolite associations by manual literature curation
Measurement: association by literature curation

Genes (34):
LIPC, APOB, LIPF, DGAT2, LIPE, APOA4, LIPA, PNPLA3, PNLIPRP1, CPT1A, CPT1B, LIPG, APOA5, APOA1, PNPLA4, SLC27A1, P4HB, DGAT1, CD36, APOC3, CETP, MOGAT1, PNLIP, CPT2, MTTP,
LPL, MOGAT2, MOGAT3, MGLL, CES1, PNLIPRP2, APOE, PLB1, CEL

Link: http://www.hmdb.ca/metabolites/HMDB42289
